# Paneth-Cell Function in Crohn's Disease

Organism: Homo sapiens
Source: Enrichr library Elsevier Pathway Collection
Set type: genes taking part in a curated pathway
Resource: http://www.transgene.ru/disease-pathways/

Genes (16):
- MUC1 (mucin 1, cell surface associated)
- TLR4 (toll like receptor 4)
- MUC2 (mucin 2, oligomeric mucus/gel-forming)
- DEFA5 (defensin alpha 5)
- CXCL8 (C-X-C motif chemokine ligand 8)
- ITLN1 (intelectin 1)
- LYZ (lysozyme)
- CTNNB1 (catenin beta 1)
- PTGER4 (prostaglandin E receptor 4)
- DEFA6 (defensin alpha 6)
- NOD2 (nucleotide binding oligomerization domain containing 2)
- STAT3 (signal transducer and activator of transcription 3)
- IL1B (interleukin 1 beta)
- TCF7L2 (transcription factor 7 like 2)
- IL17A (interleukin 17A)
- RIPK2 (receptor interacting serine/threonine kinase 2)
